Organism: Danio rerio
Source: Alliance of Genome Resources curated wild-type expression
Aspect: zebrafish anatomy

Genes expressed here (11):
- dlx2a (distal-less homeobox 2a): (Pharyngula:Prim-25, RNA in situ) PMID:32061871
- nkx2-3 (NK2 homeobox 3): (Hatching:Long-pec, RNA in situ) PMID:29353058; (Hatching:Long-pec, RNA in situ) PMID:25058015; 6 more
- edn1 (endothelin 1): (Pharyngula:Prim-25, RNA in situ) PMID:32061871; (Pharyngula:Prim-25, RNA in situ) PMID:10934026; 3 more
- tbx1 (T-box transcription factor 1): (Pharyngula:Prim-25, RNA in situ) PMID:32061871
- nkx2.7 (NK2 transcription factor related 7): (Pharyngula:Prim-25, RNA in situ) PMID:32061871
- pax1b (paired box 1b): (Pharyngula:Prim-25, RNA in situ) PMID:32061871; (Hatching:Long-pec, RNA in situ) PMID:32061871; 2 more
- dkk1b (dickkopf WNT signaling pathway inhibitor 1b): (Pharyngula:Prim-5, RNA in situ) PMID:25058015; (Pharyngula:Prim-15, RNA in situ) PMID:25058015
- gata3 (GATA binding protein 3): (Larval:Protruding-mouth, RNA in situ) PMID:23720234
- alcama (activated leukocyte cell adhesion molecule a): (Pharyngula:Prim-15, immunohistochemistry) PMID:23375584; (Pharyngula:Prim-15, RNA in situ) PMID:21073867; 6 more
- pax1a (paired box 1a): (Larval:Day 4, RNA in situ) PMID:32061871; (Hatching:Long-pec, RNA in situ) PMID:32061871; 2 more
- fgf3 (fibroblast growth factor 3): (Pharyngula:Prim-25, RNA in situ) PMID:15327784; (Pharyngula:Prim-25, RNA in situ) PMID:32061871; 2 more

Structure: pharyngeal pouch 4
Identifier: ZFA:0001134
Synonyms: pharyngeal pouches 4
Parent terms: is a pharyngeal pouches 2-6
